# hepatoerythropoietic porphyria

Organism: Xenopus tropicalis
Source: Alliance of Genome Resources disease annotations
Evidence codes: IEA electronic annotation

An autosomal recessive cutaneous porphyria that is due to a deficiency of UROPORPHYRINOGEN DECARBOXYLASE in both the LIVER and the BONE MARROW. Similar to PORPHYRIA CUTANEA TARDA, this disorder is caused by defects in the fifth enzyme in the 8-enzyme biosynthetic pathway of HEME, but is a homozygous enzyme deficiency with less than 10% of the normal enzyme activity. Cutaneous lesions are severe and mutilating.

Associated genes (1):
- urod (uroporphyrinogen decarboxylase): implicated via orthology, IEA based on urod (Dre)

Identifier: DOID:5230
Synonyms: erythrohepatic porphyria; erythrohepatic porphyrias; hepatoerythropoietic porphyrias
Parent terms: is a acute porphyria; is a Hepatic Porphyrias
